Organism: Drosophila melanogaster
Source: Gene Ontology annotations (part 2 of 6)
Aspect: molecular function
Further genes annotated only to more specific terms: 1157
Evidence codes: IPI physical interaction; ISS sequence or structural similarity

Genes annotated directly, continued:
- Mcm6: enables, IPI with Mcm2 (occurs in chromatin) PMID:11726693; IPI with dpa (occurs in chromatin) PMID:11726693; IPI with Mcm2 (occurs in chromatin) PMID:16798881; IPI with dpa (occurs in chromatin) PMID:16798881; 2 more
- CG15107: enables, IPI with prod PMID:38944040
- Pis: enables, IPI with UniProtKB:B3DND5 PMID:37061542
- Dronc (Death regulator Nedd2-like caspase): enables, IPI with Drice PMID:10675329; IPI with Diap1 PMID:10675329; IPI with Diap1 PMID:10984473; IPI with Dark PMID:10984473; 6 more
- cmb: enables, IPI with mwh PMID:25207969; IPI with mib2 PMID:37061542; IPI with mib2 PMID:38944040
- Cand1: enables, IPI with Cul1 PMID:20691177; IPI with Cul3 PMID:20691177
- loqs: enables, IPI with Dcr-1 (occurs in RISC complex) PMID:15918769; IPI with Dcr-1 (occurs in RISC complex) PMID:15918770; IPI with Dcr-1 (occurs in RISC complex) PMID:15985611; IPI with Dcr-1 PMID:17666393
- cav: enables, IPI with Su(var)205 PMID:12826664; IPI with Su(var)205 PMID:14605208; IPI with moi PMID:19181850; IPI with Su(var)205 PMID:19181850; 3 more
- Pka-C1 (Protein kinase, cAMP-dependent, catalytic subunit 1): enables, IPI with slo PMID:10234050; IPI with CalpB PMID:19694808
- mago: enables, IPI with tsu PMID:11691839; IPI with Pym PMID:12483225; IPI with tsu PMID:12704080; IPI with tsu PMID:12730685; 4 more
- Rheb: enables, IPI with Tctp PMID:17301792; IPI with Cln7 PMID:31666534; IPI with Tctp PMID:36435842; IPI with sau PMID:36435842
- CG32655: enables, IPI with CG32450 PMID:22425994
- EloB: enables, IPI with EloC PMID:14605208; IPI with EloC PMID:19079254; IPI with EloC PMID:38944040
- Dredd (Death related ced-3/Nedd2-like caspase): enables, IPI with Fadd PMID:10934188; IPI with Rel PMID:11269502
- Syx13: enables, IPI with Vps45 PMID:18685079
- Ythdf: enables, IPI with Fmr1 PMID:33428246
- Prosbeta3: enables, IPI with Prosalpha6 PMID:19079254; IPI with Prosbeta5 PMID:19079254; IPI with Prosbeta2 PMID:19079254; IPI with Prosbeta5 PMID:25294943; 3 more
- Nup98-96 (Nucleoporin 98-96kD): enables, IPI with Nup160 PMID:19197064; IPI with trx PMID:25310983; IPI with Chro, MBD-R2, pzg PMID:25310983; IPI with wds PMID:25310983; 7 more
- mora: enables, IPI with Hsp83 PMID:31907206
- GstE5: enables, IPI with GstE6 PMID:38944040
- Act87E: enables, IPI with Act79B PMID:38944040; IPI with capt PMID:38944040
- CG5707 (uncharacterized protein): enables, IPI with CG11309 PMID:37061542; IPI with CG11309 PMID:38944040
- vg: enables, IPI with Dhfr PMID:14526388; IPI with UniProtKB:P28347 PMID:9869635; IPI with sd PMID:9869635
- Smurf: enables, IPI with Mad PMID:11703946; IPI with Mad PMID:12754252; IPI with fu PMID:21145463; IPI with tkv PMID:21145463
- His3:CG33857: enables, IPI with asf1 PMID:10591219; IPI with UniProtKB:Q92831 PMID:16322561; IPI with UniProtKB:Q92831 PMID:16415179; IPI with Scm PMID:17932512; 3 more
- Daxx: enables, IPI with p53 PMID:17933869
- MED22: enables, IPI with MED6 PMID:12021283; IPI with MED17 PMID:12021283
- His2B:CG33900: enables, IPI with UniProtKB:O15265 PMID:20634802
- His1:CG33852: enables, IPI with Su(var)205 PMID:23559249; IPI with Su(var)3-9 PMID:23559249
- GstE7: enables, IPI with GstE6 PMID:37061542; IPI with GstE8 PMID:37061542; IPI with GstE6 PMID:38944040
- Bdbt: enables, IPI with dco PMID:24210908; IPI with Ankrd49 PMID:32750048; IPI with dco PMID:36994075
- Sry-beta: enables, IPI with CG10139 PMID:14605208; IPI with CG10139 PMID:38944040
- dgt2: enables, IPI with wac PMID:19289792; IPI with wac PMID:19369198; IPI with wac PMID:37061542; IPI with wac PMID:38944040
- PolD3: enables, IPI with PolD1, PolD2 PMID:31100062; IPI with PolD2 PMID:37061542; IPI with PolD2 PMID:38944040
- PrBP: enables, IPI with Pde6 PMID:18503409
- APP-BP1: enables, IPI with Appl PMID:16628230
- usp: enables, IPI with rig PMID:14645129
- Pgam5 (Phosphoglycerate mutase 5): enables, IPI with Pink1 PMID:21151955
- Dif: enables, IPI with MED17 PMID:12556495; IPI with dl PMID:20679214; IPI with Rel PMID:20679214; IPI with cact PMID:7479760
- ihog: enables, IPI with hh PMID:16630821; IPI with hh PMID:17077139; IPI with hh PMID:18794898; IPI with hh PMID:20231458; 2 more
- RpS26: enables, IPI with CG14543 PMID:14605208; IPI with CG14543 PMID:19079254
- CG7544: enables, IPI with CG1239 PMID:37061542; IPI with CG1239 PMID:38944040
- smo: enables, IPI with cos PMID:14597665; IPI with cos PMID:14614827; IPI with cos PMID:15691767; IPI with Sxl PMID:17284519; 4 more
- gwl: enables, IPI with polo PMID:23857770
- His1:CG33840: enables, IPI with Su(var)205 PMID:23559249; IPI with Su(var)3-9 PMID:23559249
- cort: enables, IPI with mtrm PMID:24019759
- Dys: enables, IPI with Dg PMID:17355978
- pip: enables, IPI with wbl PMID:15252019
- Atg10: enables, IPI with Art3 PMID:37061542
- E(z): enables, IPI with esc (occurs in ESC/E(Z) complex) PMID:10757791; IPI with esc (occurs in ESC/E(Z) complex) PMID:11114524; IPI with esc (occurs in ESC/E(Z) complex) PMID:11124122; IPI with Caf1-55 (occurs in ESC/E(Z) complex) PMID:11124122; 21 more
- Ras85D: enables, IPI with Rgl PMID:12529414; IPI with spri PMID:16054027
- Taf1: enables, IPI with Taf4 PMID:16895980; IPI with Taf4 PMID:19541607; IPI with Tbp PMID:8464492; IPI with Taf4 PMID:8464492
- fs(1)Ya: enables, IPI with Lam PMID:9632815
- N: enables, IPI with Delta PMID:10935637; IPI with dx PMID:11861487; IPI with spdo PMID:12919675; IPI with Delta PMID:15611340; 22 more
- Taf13: enables, IPI with Taf11 PMID:14605208; IPI with Taf11 PMID:37061542
- aPKC: enables, IPI with par-6 PMID:14605208; IPI with Patj PMID:15302858; IPI with crb PMID:15302858; IPI with UniProtKB:O96782 PMID:18854163; 5 more
- su(Hw): enables, IPI with Cp190 PMID:15574329; IPI with Cp190 (occurs in nucleus) PMID:15574329; IPI with Topors PMID:16209949; IPI with e(y)2 PMID:17643381; 4 more
- Snap29: enables, IPI with alphaSnap PMID:14605208; IPI with Syx4 PMID:14605208; IPI with alphaSnap PMID:38944040; IPI with Syx4 PMID:38944040
- CG14262: enables, IPI with UniProtKB:Q4V643 PMID:37061542
- eIF3k: enables, IPI with eIF3l PMID:14605208; IPI with eIF3l PMID:38944040
- rdx: enables, IPI with RanBP3 PMID:14605208; IPI with ci PMID:16740475; IPI with Cul3 PMID:16740475; IPI with ci PMID:19955409; 1 more
- crc: enables, IPI with slbo PMID:23661758; IPI with Irbp18 PMID:23661758
- AGO2: enables, IPI with Dcr-1 PMID:11498593; IPI with Fmr1 PMID:12368261; IPI with Fmr1, vig, Tudor-SN PMID:14508492; IPI with AGO1 PMID:16934003; 1 more
- dgt1: enables, IPI with wds PMID:24788516; IPI with Rcd5 PMID:24788516
- Med: enables, IPI with hiw PMID:15046722
- Zwilch: enables, IPI with rod, Zw10 PMID:12686595
- Fmr1: enables, IPI with futsch PMID:11733059; IPI with Rm62 PMID:12368261; IPI with RpL11 PMID:12368261; IPI with Dcr-1 PMID:12368261; 10 more
- phol (pleiohomeotic like): enables, IPI with Sfmbt PMID:16618800
- Gem2: enables, IPI with Smn PMID:14605208; IPI with Smn PMID:38944040
- sip1: enables, IPI with pnut PMID:11884525
- DIP-eta: enables, IPI with dpr7 PMID:23827685; IPI with dpr2 PMID:23827685; IPI with dpr3 PMID:23827685; IPI with UniProtKB:Q8T603 PMID:23827685; 1 more
- Akap200: enables, IPI with Cam PMID:10480937
- ken: enables, IPI with lolal PMID:14605208; IPI with lolal PMID:38944040
- Blos1: enables, IPI with Pldn PMID:20015953
- Lpt: enables, IPI with UniProtKB:Q7YU56 PMID:30995488
- Cdk8: enables, IPI with MED6 PMID:11259581; IPI with CycC PMID:17290221; IPI with skd PMID:17290221; IPI with kto PMID:17290221; 3 more
- RanBP3: enables, IPI with rdx PMID:14605208; IPI with rdx PMID:37061542
- Bx42: enables, IPI with asf1 PMID:17925233
- cact: enables, IPI with IKKbeta PMID:10636911; IPI with dl PMID:10842059; IPI with cactin PMID:10842059; IPI with krz PMID:20802461; 1 more
- Gbeta76C: enables, IPI with Ggamma30A PMID:15205461
- CG13001: enables, IPI with RNF220 PMID:38944040
- Edc3: enables, IPI with Gyf PMID:31114929
- msn: enables, IPI with sigmar PMID:25836674
- His2B:CG33910: enables, IPI with UniProtKB:O15265 PMID:20634802
- tra: enables, IPI with tra2 PMID:8124712
- His2A:CG33832: enables, IPI with cid PMID:17676993
- cyc (cycle): enables, IPI with Clk PMID:19376119; IPI with Clk PMID:30995488; IPI with Clk PMID:9616122
- MtnB: enables, IPI with CG13192 PMID:19343719; IPI with Prx2 PMID:19343719
- Hsf: enables, IPI with MED17 PMID:12556495
- CTCF: enables, IPI with Cp190 PMID:17805343; IPI with Cp190 PMID:24055367; IPI with Cp190 (occurs in nucleus) PMID:24502977; IPI with Nup98-96 (happens during response to ecdysone) PMID:28366641; 2 more
- AGO1: enables, IPI with gw PMID:16815998; IPI with AGO2 PMID:16934003; IPI with gw PMID:18345015; IPI with mei-P26 PMID:18528333; 6 more
- side-VII: enables, IPI with CG17839 PMID:23827685; IPI with beat-IV PMID:23827685
- sc: enables, IPI with emc PMID:14605208; IPI with Bap60 PMID:16083904; IPI with emc PMID:30995488; IPI with UniProtKB:Q86PA6 PMID:7651341; 1 more
- HIPP1: enables, IPI with Su(var)205 PMID:24990964
- His2A:CG33820: enables, IPI with cid PMID:17676993
- Bug22: enables, IPI with su(w[a]) PMID:14605208; IPI with su(w[a]) PMID:38944040
- Ilp5 (Insulin-like peptide 5): enables, IPI with ImpL2 PMID:20974844
- Nf-YC: enables, IPI with Nf-YA PMID:14605208; IPI with Nf-YA PMID:38944040
- Rtnl1 (Reticulon-like1): enables, IPI with BNIP3 PMID:37061542
- tra2: enables, IPI with tra PMID:8124712; IPI with SF2 PMID:8124712
- atms: enables, IPI with scny PMID:19039105
- His4:CG33891: enables, IPI with asf1 PMID:10591219; IPI with UniProtKB:Q92831 PMID:16322561; IPI with UniProtKB:Q92831 PMID:16415179; IPI with UniProtKB:O94267 PMID:18579787
- twin: enables, IPI with gw PMID:21981923; IPI with Pop2 PMID:22977175; IPI with Pop2 PMID:25294943; IPI with Gyf PMID:31114929; 1 more
- InR: enables, IPI with chico PMID:10455177; IPI with chico PMID:22068330; IPI with Lar PMID:31784462
- ush: enables, IPI with srp PMID:12374748; IPI with UniProtKB:P17679 PMID:15644435
- Atg16: enables, IPI with Atg5 PMID:14605208; IPI with Atg5 PMID:38944040
- Chro: enables, IPI with Mgtor PMID:15356261; IPI with Nup98-96, MBD-R2, pzg PMID:25310983
- armi: enables, IPI with piwi PMID:20818334; IPI with fs(1)Yb PMID:20818334; IPI with piwi PMID:21863019; IPI with fs(1)Yb PMID:21863019
- CG32846: enables, IPI with D PMID:37061542
- ttk: enables, IPI with ebi PMID:11032805; IPI with sina PMID:12215542; IPI with phyl PMID:12215542; IPI with Trl PMID:12384587; 8 more
- Chrac-14: enables, IPI with Chrac-16 PMID:10856248; IPI with Chrac-16 PMID:14605208; IPI with Hcf PMID:20813260; IPI with Chrac-16 PMID:30995488; 2 more
- Septin1: enables, IPI with sip2 PMID:11884525
- sgg: enables, IPI with cos PMID:15691767; IPI with cry PMID:17418796; IPI with Axn PMID:19850033
- Tm1: enables, IPI with CG13476 PMID:37061542; IPI with CG10681 PMID:37061542
- dlg1: enables, IPI with gukh PMID:11937021; IPI with Sh PMID:11937021; IPI with Sh PMID:17666528
- eag: enables, IPI with CASK PMID:15901771
- CycC: enables, IPI with Cdk1 PMID:15575970; IPI with Cdk5 PMID:15575970; IPI with Cdk1 PMID:16603075; IPI with Cdk5 PMID:16603075; 3 more
- Smr: enables, IPI with Su(H) PMID:23213409
- kud: enables, IPI with klar (occurs in nuclear envelope) PMID:28716842
- PI31: enables, IPI with ntc PMID:14605208; IPI with ntc PMID:21529711; IPI with Prosalpha3 PMID:23622245; IPI with Tnks PMID:23622245; 2 more
- Sld5: enables, IPI with Psf2 PMID:14605208; IPI with Psf1 PMID:14605208; IPI with Psf2 PMID:16798881; IPI with Psf2 PMID:21378962; 2 more
- His3:CG33845: enables, IPI with asf1 PMID:10591219; IPI with UniProtKB:Q92831 PMID:16322561; IPI with UniProtKB:Q92831 PMID:16415179; IPI with Scm PMID:17932512; 3 more
- I-2: enables, IPI with Pp1-87B PMID:14605208; IPI with Pp1-87B PMID:17007873; IPI with Pp1-87B PMID:38944040
- Sfmbt: enables, IPI with pho (occurs in nucleus) PMID:16618800; IPI with phol PMID:16618800; IPI with Scm PMID:19494831; IPI with UniProtKB:P62805 PMID:19494831; 2 more
- His1:CG33864: enables, IPI with Su(var)205 PMID:23559249; IPI with Su(var)3-9 PMID:23559249
- Hap40: enables, IPI with htt PMID:35853002
- IP3K2: enables, IPI with CG5890 PMID:37061542
- Graf: enables, IPI with Egfr PMID:28993397
- Sh3beta: enables, IPI with mRpS25 PMID:25294943
- CG42635: enables, IPI with Nca PMID:37061542
- Rap1: enables, IPI with Rgl PMID:12529414; IPI with cno, PDZ-GEF PMID:17846121
- rig: enables, IPI with svp PMID:14645129; IPI with usp PMID:14645129; IPI with Hr3 PMID:14645129; IPI with EcR PMID:14645129; 1 more
- slo: enables, IPI with Src64B PMID:10234050; IPI with Pka-C1 PMID:10234050; IPI with Slip1 PMID:9502797; IPI with Slob PMID:9539129
- robo1: enables, IPI with comm PMID:12050141; IPI with dock PMID:14527437; IPI with Pak PMID:14527437; IPI with sli PMID:17062560; 2 more
- Cpr: enables, IPI with Pvr, Jheh1, Jheh2, Gp93 PMID:30917324
- tomb: enables, IPI with aly PMID:17360778; IPI with comr PMID:17360778
- Odj (Oddjob): enables, IPI with Su(var)205 PMID:14605208; IPI with vers PMID:14605208; IPI with Su(var)205 PMID:30995488
- dsx (doublesex): enables, IPI with ix PMID:18184648
- tutl: enables, IPI with ed PMID:23827685
- TAF1C-like (TATA box-binding protein-associated factor RNA polymerase I subunit C-like): enables, IPI with udd PMID:24436420
- r2d2: enables, IPI with Dcr-2 (occurs in RISC complex) PMID:15985611; IPI with Cmtr1 PMID:32504809; IPI with Dcr-2 (occurs in RISC complex) PMID:38944040
- TfIIA-S: enables, IPI with TfIIA-L PMID:14605208; IPI with TfIIA-L PMID:37061542; IPI with TfIIA-L PMID:38944040
- yki: enables, IPI with 14-3-3zeta PMID:18256197; IPI with 14-3-3epsilon PMID:18256197; IPI with sd PMID:18313299; IPI with Mad PMID:19914168; 4 more
- Wdr24: enables, IPI with Nup44A PMID:27166823; IPI with mio PMID:27166823; IPI with Nprl3 PMID:27166823; IPI with Nup44A PMID:38944040; 2 more
- Rab3-GAP: enables, ISS
- MEP-1 (MEP-1): enables, IPI with Mi-2 PMID:19165147; IPI with Mi-2 (occurs in nucleus) PMID:19165147; IPI with Mi-2 (occurs in nucleus) PMID:20733004; IPI with ttk (occurs in nucleus; occurs in polytene chromosome) PMID:20733004; 1 more
- Ser: enables, IPI with mib1 PMID:15829515
- cry: enables, IPI with tim PMID:10417378; IPI with per PMID:11448767; IPI with sgg PMID:17418796; IPI with tim PMID:24297896
- TBC1D16: enables, IPI with Rab2 PMID:14605208; IPI with Rab2 PMID:37061542
- His3:CG33824: enables, IPI with asf1 PMID:10591219; IPI with UniProtKB:Q92831 PMID:16322561; IPI with UniProtKB:Q92831 PMID:16415179; IPI with Scm PMID:17932512; 3 more
- tup: enables, IPI with Chi PMID:16259974
- spdo: enables, IPI with numb PMID:12919675; IPI with Psn (part of positive regulation of Notch signaling pathway) PMID:23609534
- Cam: enables, IPI with Akap200 PMID:10480937; IPI with Rsbp15 PMID:14605208; IPI with ck PMID:19255446; IPI with ck PMID:19423668; 1 more
- CG17122: enables, IPI with CG18766 PMID:14605208; IPI with CG18766 PMID:37061542
- Rab18 (Rab18): enables, IPI with rod PMID:25453831; IPI with Zw10 PMID:25453831; IPI with spartin PMID:25453831; IPI with TBC1D5 PMID:25453831; 1 more
- Nubp2: enables, IPI with Nubp1 PMID:14605208; IPI with Nubp1 PMID:37061542
- Mtmr6: enables, IPI with CG5026 PMID:37061542; IPI with CG5026 PMID:38944040
- Parp1: enables, IPI with Iswi PMID:18922045
- Rep: enables, IPI with RabGGTa PMID:24492843; IPI with temp PMID:24492843
- bcd: enables, IPI with bin3 PMID:10717484; IPI with Bin1 PMID:11455422; IPI with eIF4EHP PMID:15882623; IPI with fsd PMID:21170036; 1 more
- ninaC: enables, IPI with rtp PMID:20739554; IPI with rtp PMID:25822849
- CG5890: enables, IPI with IP3K2 PMID:37061542
- SoxN: enables, IPI with SNCF PMID:14597169
- MED8: enables, IPI with Trmt112 PMID:14605208; IPI with ix PMID:19079254; IPI with Trmt112 PMID:37061542; IPI with ix PMID:38944040
- Lamtor1: enables, IPI with Lamtor4 PMID:38944040
- LSm3: enables, IPI with CG10418 PMID:37061542; IPI with CG2021 PMID:37061542; IPI with CG10418 PMID:38944040; IPI with CG2021 PMID:38944040
- Eip63E: enables, IPI with Pif2 PMID:12782278; IPI with Pif1B PMID:12782278; IPI with UniProtKB:Q8WTI7 PMID:12782278
- jub: enables, IPI with wts PMID:20303269; IPI with sav PMID:20303269
- Drep1 (DNA fragmentation factor-related protein 1): enables, IPI with UniProtKB:Q9U787 PMID:14605208; IPI with UniProtKB:Q9U787 PMID:23485826
- BORCS6: enables, IPI with CG10681 PMID:37061542
- dally: enables, IPI with dpp PMID:17055473; IPI with nord PMID:35609633
- piwi: enables, IPI with Fmr1 PMID:16949822; IPI with Dcr-1 PMID:16949822; IPI with vas PMID:16949822; IPI with armi PMID:20818334; 10 more
- dpr13: enables, IPI with DIP-epsilon PMID:23827685; IPI with cDIP PMID:23827685; IPI with DIP-zeta PMID:23827685
- Ibf2: enables, IPI with Ibf1 PMID:14605208; IPI with Cp190 PMID:24502977; IPI with Cp190 (occurs in nucleus) PMID:24502977; IPI with Ibf1 PMID:37061542; 1 more
- msb1l: enables, IPI with Dlc90F PMID:14605208; IPI with Dlc90F PMID:37061542
- dsh: enables, IPI with nkd PMID:11274052; IPI with UniProtKB:Q99MH6 PMID:11356022; IPI with nkd PMID:11356022; IPI with pk PMID:12015986; 8 more
- kto: enables, IPI with skd PMID:12835386; IPI with CycC PMID:17290221; IPI with Cdk8 PMID:17290221; IPI with Cdk8 PMID:38944040
- achi: enables, IPI with CG15445 PMID:38944040
- Mob2: enables, IPI with trc PMID:15975907
- Lamtor5: enables, IPI with Lamtor4 PMID:38944040
- zip: enables, IPI with snz PMID:31422916
- simj: enables, IPI with Mi-2 PMID:15695365
- Mcm10: enables, IPI with Cdc45 PMID:12808023; IPI with Su(var)205 PMID:12808023; IPI with Mcm2 PMID:12808023; IPI with Orc2 PMID:12808023; 1 more
- nej: enables, IPI with mod PMID:11854460; IPI with arm PMID:17410209; IPI with Clk PMID:17635913; IPI with ci PMID:9109493
- drpr: enables, IPI with ced-6 PMID:16772168; IPI with Shark PMID:18432193; IPI with prtp PMID:19927123
- mol: enables, IPI with numb PMID:14670962
- JIL-1: enables, IPI with lola PMID:12538650
- mor: enables, IPI with brm PMID:10809665; IPI with z PMID:10809665; IPI with Bap60 PMID:10809665; IPI with Bap111 PMID:10809665; 9 more
- skd: enables, IPI with kto PMID:12835386; IPI with CycC PMID:17290221; IPI with Cdk8 PMID:17290221; IPI with pygo PMID:18451032; 1 more
- Incenp: enables, IPI with aurB PMID:11352945
- Diap1: enables, IPI with hid PMID:10481910; IPI with Dcp-1 PMID:10481910; IPI with hid PMID:10675328; IPI with rpr PMID:10675328; 18 more
- wuho: enables, IPI with CG4045 PMID:38944040; IPI with CG4045 PMID:39317727
- CG33543: enables, IPI with Fas2 PMID:23827685
- His2A:CG33850: enables, IPI with cid PMID:17676993
- Npl4: enables, IPI with Ufd1 PMID:14605208; IPI with TER94 PMID:26471729; IPI with Ufd1 PMID:38944040
- RfC38: enables, IPI with RfC4 PMID:20353594; IPI with RfC4 PMID:38944040
- Rab39: enables, IPI with BicD PMID:25453831; IPI with prd1 PMID:25453831; IPI with unc-104 PMID:25453831
- Boh1 (Buddy of Hmr 1): enables, IPI with Boh2 PMID:14605208; IPI with Boh2 PMID:37061542
- AP-2mu: enables, IPI with Leash PMID:37061542; IPI with Leash PMID:38270169
- Gmppa: enables, IPI with Gmppb PMID:14605208; IPI with Gmppb PMID:37061542; IPI with Gmppb PMID:38944040
- CG13319: enables, IPI with CG11885 PMID:14605208; IPI with CG11885 PMID:38944040
- bi: enables, IPI with zld PMID:23891688
- neur: enables, IPI with Brd PMID:16459303; IPI with E(spl)m4-BFM PMID:16459303; IPI with E(spl)m6-BFM PMID:16459303; IPI with E(spl)malpha-BFM PMID:16459303; 6 more
- Marf: enables, IPI with park PMID:20194754; IPI with park PMID:24898855; IPI with Mul1 PMID:24898855
- vimar: enables, IPI with Miro PMID:27716788
- opm (opossum): enables, IPI with wg PMID:22094269
- Pax: enables, IPI with Vinc PMID:14605208; IPI with p130CAS PMID:14605208; IPI with Vinc PMID:37061542
- Jhe: enables, IPI with CG3776 PMID:17244544; IPI with CG3776 PMID:17628282
- eIF4E3 (eukaryotic translation initiation factor 4E3): enables, IPI with Thor PMID:15804566; IPI with me31B PMID:36638908
- CSN7: enables, IPI with alien PMID:10531038; IPI with CSN4 PMID:10531038; IPI with CSN4 PMID:25119050; IPI with CSN6 PMID:25119050; 2 more
- alphaSnap: enables, IPI with Syx1A PMID:14605208; IPI with Syx16 PMID:14605208; IPI with Snap29 PMID:14605208; IPI with Syx1A PMID:16603075; 5 more
- His2A:CG33817: enables, IPI with cid PMID:17676993
- ebi: enables, IPI with sina PMID:11032805; IPI with ttk PMID:11032805; IPI with phyl PMID:11032805; IPI with HDAC3 PMID:18309295; 3 more
- Arc1: enables, IPI with Arc2 PMID:37061542; IPI with Arc2 PMID:38944040
- Dab (Disabled): enables, IPI with drk PMID:9671493
- Ugalt: enables, IPI with CG42495 PMID:37061542
- His1:CG33816: enables, IPI with Su(var)205 PMID:23559249; IPI with Su(var)3-9 PMID:23559249
- cib: enables, IPI with UniProtKB:P68135 PMID:16531231
- ksr: enables, IPI with ave PMID:16600912
- His2B:CG33888 (histone H2B): enables, IPI with UniProtKB:O15265 PMID:20634802
- Pfdn2: enables, IPI with CG15676 PMID:14605208; IPI with mgr PMID:14605208; IPI with Uxt PMID:14605208; IPI with CG15676 PMID:37061542; 3 more
- l(2)k01209: enables, IPI with kri PMID:38944040
- MED6: enables, IPI with MED31 PMID:11259581; IPI with MED4 PMID:11259581; IPI with Cdk8 PMID:11259581; IPI with MED14 PMID:11259581; 14 more
- dpr19: enables, IPI with DIP-epsilon PMID:23827685; IPI with cDIP PMID:23827685; IPI with DIP-zeta PMID:23827685
- Hsp27: enables, IPI with lwr PMID:9514881
- CG14864: enables, IPI with CG12470 PMID:14605208; IPI with CG12470 PMID:37061542
- Rab32: enables, IPI with ca PMID:15289618
- IntS9: enables, IPI with IntS11 PMID:36180473
- eIF4G1: enables, IPI with eIF4E1 PMID:14685270; IPI with eIF4E1 PMID:14760701
- dpa: enables, IPI with Mcm6 (occurs in chromatin) PMID:11726693; IPI with Mcm6 (occurs in chromatin) PMID:16798881
- Arpc4: enables, IPI with Arpc5 PMID:14605208; IPI with Arpc5 PMID:19079254; IPI with Arpc5 PMID:38944040
- Acyp: enables, IPI with CG7742 PMID:14605208; IPI with CG7742 PMID:37061542
- Trl: enables, IPI with ttk PMID:12384587; IPI with lolal PMID:12556479; IPI with corto PMID:12771214; IPI with Ssrp PMID:12815073; 4 more
- grk: enables, IPI with cni PMID:16396907
- Rala: enables, IPI with Rlip PMID:12529414
- Rab4: enables, IPI with Vps52 PMID:25453831; IPI with CG31064 PMID:25453831
- arm: enables, IPI with Apc2 PMID:10491393; IPI with Mer PMID:10491393; IPI with UniProtKB:O00512 PMID:11955446; IPI with lgs PMID:11955446; 16 more
- wbl: enables, IPI with pip PMID:15252019
- RpL5: enables, IPI with Fmr1 PMID:12368261
- Lrt (Leucine-rich tendon-specific protein): enables, IPI with robo1 PMID:19793885
- Pi3K68D: enables, IPI with Sbf PMID:22648168
- Ubc10: enables, IPI with ari-1 PMID:29689197
- Arpc2: enables, IPI with Arpc3A PMID:19079254; IPI with Arpc3A PMID:38944040
- HtrA2: enables, IPI with Diap1 PMID:17397804; IPI with Diap1 PMID:18259196; IPI with rho-7 PMID:19048081
- Rel: enables, IPI with Dredd PMID:11269502; IPI with Dif PMID:20679214; IPI with akirin PMID:25180232; IPI with grh PMID:30995488; 2 more
- e(y)3: enables, IPI with Bap170 PMID:18259215; IPI with Bap170 PMID:19541607; IPI with Taf5 PMID:19541607
- Act88F: enables, IPI with Act42A PMID:37061542
- His2B:CG33884 (histone H2B): enables, IPI with UniProtKB:O15265 PMID:20634802
- EloC: enables, IPI with EloB PMID:14605208; IPI with Socs44A PMID:14605208; IPI with EloB PMID:19079254; IPI with EloB PMID:38944040; 1 more
- SmF: enables, IPI with SmD2 PMID:14605208; IPI with SmE PMID:14605208; IPI with SmE PMID:37061542; IPI with SmD2 PMID:38944040; 1 more
- Ptp61F (Protein tyrosine phosphatase 61F): enables, IPI with dock PMID:14605208; IPI with Abi PMID:17804420; IPI with dock PMID:38944040; IPI with dock PMID:8663600
- na: enables, IPI with unc79 PMID:24223770
- scrib: enables, IPI with gukh PMID:11937021
- MED14: enables, IPI with MED6 PMID:11259581
- Rab11: enables, IPI with Sec5 PMID:15897260; IPI with Sbf PMID:22648168; IPI with Rip11 PMID:22778279; IPI with Evi5 PMID:22778279; 1 more
- RNF220: enables, IPI with CG13001 PMID:38944040
- Prosalpha6 (Proteasome alpha6 subunit): enables, IPI with Rpt2 PMID:19079254; IPI with Prosbeta5 PMID:19079254; IPI with Prosbeta3 PMID:19079254; IPI with Prosbeta5 PMID:25294943; 3 more
- Atg8b: enables, IPI with TP53INP PMID:14605208; IPI with TP53INP PMID:37061542
- CG31740: enables, IPI with UniProtKB:Q0IGU0 PMID:37061542
- mre11: enables, IPI with rad50 PMID:19520832; IPI with rad50 PMID:38944040
- Mul1: enables, IPI with Marf PMID:24898855; IPI with e(y)2 PMID:37061542
- wg: enables, IPI with UniProtKB:Q8N474 PMID:10660608; IPI with por PMID:11821428; IPI with wls PMID:18193037; IPI with opm PMID:22094269; 1 more
- bam: enables, IPI with bgcn PMID:19470484; IPI with eIF4A PMID:19556547; IPI with bgcn PMID:19556547; IPI with CSN4 PMID:25119050; 1 more
- CG33172: enables, IPI with Trm7-34 PMID:31943105
- CG15059: enables, IPI with CG13733 PMID:14605208
- tap: enables, IPI with E(spl)mbeta-HLH PMID:14605208; IPI with E(spl)mbeta-HLH PMID:37061542
- CG7742: enables, IPI with Acyp PMID:14605208; IPI with Acyp PMID:37061542
- CG16790: enables, IPI with PGRP-LB PMID:12845326
- Nxt1: enables, IPI with nxf2, Panx PMID:31219034; IPI with piwi, nxf2, Panx PMID:31368590; IPI with piwi, nxf2, Panx PMID:31384064; IPI with sbr PMID:31570835; 2 more
- His2A:CG33829: enables, IPI with cid PMID:17676993
- Flacc: enables, IPI with fl(2)d PMID:25294943; IPI with fl(2)d PMID:29555755
- pan: enables, IPI with arm PMID:17113272; IPI with ebd1 PMID:21399610; IPI with gro PMID:9751710; IPI with arm PMID:9751710
- Lsm11: enables, IPI with Sym PMID:19450530; IPI with FLASH PMID:21525146
- DIP-epsilon: enables, IPI with dpr13 PMID:23827685; IPI with dpr16 PMID:23827685; IPI with UniProtKB:Q8SWT7 PMID:23827685; IPI with cDIP PMID:23827685; 4 more
- CG13085: enables, IPI with SkpA PMID:14605208; IPI with SkpA PMID:15575970; IPI with SkpA PMID:38944040
- tamo (tamo): enables, IPI with msl-1 PMID:12653959; IPI with mbo PMID:12653959; IPI with dl PMID:12653959; IPI with dl (occurs in cytoplasm) PMID:12653959
- hdm: enables, IPI with mei-9 PMID:18957705; IPI with Ercc1 PMID:18957705
- Su(H): enables, IPI with ebi PMID:16763555; IPI with Smr PMID:16763555; IPI with N PMID:17535912; IPI with N (occurs in cytoplasm) PMID:17535912; 9 more
- rib: enables, IPI with lolal PMID:14605208; IPI with lolal PMID:38944040
- His3:CG33839: enables, IPI with asf1 PMID:10591219; IPI with UniProtKB:Q92831 PMID:16322561; IPI with UniProtKB:Q92831 PMID:16415179; IPI with Scm PMID:17932512; 3 more
- His2B:CG33902: enables, IPI with UniProtKB:O15265 PMID:20634802
- Pink1 (PTEN-induced putative kinase 1): enables, IPI with rho-7 PMID:19048081; IPI with Pgam5 PMID:21151955; IPI with Mitofilin PMID:29456190
- Cad99C (Cadherin 99C): enables, IPI with ck PMID:25236597
- His4:CG33893: enables, IPI with asf1 PMID:10591219; IPI with UniProtKB:Q92831 PMID:16322561; IPI with UniProtKB:Q92831 PMID:16415179; IPI with UniProtKB:O94267 PMID:18579787
- Art3: enables, IPI with Atg10 PMID:37061542
- Fbxl7: enables, IPI with SkpB PMID:15575970; IPI with SkpB PMID:37061542
- PGRP-LB: enables, IPI with CG16790 PMID:12845326
- CG1603: enables, IPI with Cp190 PMID:38769058
- Vha13: enables, IPI with Vha26 PMID:14605208; IPI with Vha26 PMID:37061542; IPI with Vha26 PMID:38944040
- Dlip2: enables, IPI with Septin1 PMID:11884525; IPI with Septin2 PMID:11884525

GO term: protein binding
Binding to a protein.
Identifier: GO:0005515
Synonyms: protein amino acid binding
Parent terms: is a binding
Child terms with annotated genes: SNARE binding (45); G-protein alpha-subunit binding (5); p53 binding (6); opsin binding (2); signaling receptor binding (213); calmodulin binding (34); lamin binding (3); beta-catenin binding (13); cytoskeletal protein binding (345); transcription factor binding (147); Wnt-protein binding (18); growth factor binding (6); enzyme binding (443); protein domain specific binding (72); cytokine binding (14); clathrin binding (13); cyclin binding (5); GTP-dependent protein binding (3); heat shock protein binding (44); translation initiation factor binding (25); G-protein beta-subunit binding (4); ubiquitin-like protein binding (37); GTPase activating protein binding (8); apolipoprotein binding (3); co-receptor binding (1); histone binding (57); identical protein binding (188); ATP-dependent protein binding (2); SMC family protein binding (1); proteoglycan binding (4); phosphatidylinositol 3-kinase binding (5); insulin binding (2); insulin receptor substrate binding (1); transmembrane transporter binding (5); S100 protein binding (1); alpha-catenin binding (2); dynein light chain binding (17); dynein heavy chain binding (22); dynein intermediate chain binding (34); SMAD binding (9); virion binding (2); protein dimerization activity (337); calcium-dependent protein binding (1); cell adhesion molecule binding (81); protein kinase A binding (11); protein-folding chaperone binding (49); phosphoprotein binding (17); misfolded protein binding (6); dynein light intermediate chain binding (20); translation elongation factor binding (2); proline-rich region binding (1); 14-3-3 protein binding (4); hedgehog family protein binding (4); scaffold protein binding (3); cullin family protein binding (18); SOCS family protein binding (1); modification-dependent protein binding (23); glycosylated region protein binding (1); extracellular matrix protein binding (2); splicing factor binding (1)
